Organism: Mus musculus
Source: Mouse Genome Informatics, Mammalian Phenotype annotations of single-gene genotypes

Genes whose perturbation gives this phenotype (21):
- Ablim3 (actin binding LIM protein family, member 3): Ablim3<em1(IMPC)Tcp>/Ablim3<em1(IMPC)Tcp>
- Acta2 (actin alpha 2, smooth muscle, aorta): Acta2<em1(IMPC)H>/Acta2<em1(IMPC)H>
- Blnk (B cell linker): Blnk<em1(IMPC)H>/Blnk<em1(IMPC)H>
- Bmal1 (basic helix-loop-helix ARNT like 1): Bmal1<tm1Bra>/Bmal1<tm1Bra> PMID:21799179
- Chmp4c (charged multivesicular body protein 4C): Chmp4c<tm1b(EUCOMM)Wtsi>/Chmp4c<tm1b(EUCOMM)Wtsi>
- Col4a3 (collagen, type IV, alpha 3): Col4a3<tm1b(EUCOMM)Wtsi>/Col4a3<tm1b(EUCOMM)Wtsi>
- Cpa3 (carboxypeptidase A3, mast cell): Cpa3<tm3(icre)Hrr>/Cpa3<+> PMID:22101159
- Gadd45a (growth arrest and DNA-damage-inducible 45 alpha): Gadd45a<tm1Ajf>/Gadd45a<tm1Ajf> PMID:11970874
- Galnt1 (polypeptide N-acetylgalactosaminyltransferase 1): Galnt1<tm1.1Jxm>/Galnt1<tm1.1Jxm> PMID:17923703
- Got1 (glutamic-oxaloacetic transaminase 1, soluble): Got1<tm1b(EUCOMM)Hmgu>/Got1<+>
- Il21r (interleukin 21 receptor): Il21r<tm1Kopf>/Il21r<tm1Kopf> PMID:17077330
- Il4 (interleukin 4): Il4<tm1(CD2)Mmrs>/Il4<tm1(CD2)Mmrs> PMID:22326582
- Kcnj10 (potassium inwardly-rectifying channel, subfamily J, member 10): Kcnj10<tm1b(KOMP)Wtsi>/Kcnj10<+>
- Kiss1r (KISS1 receptor): Kiss1r<tm1.1Lex>/Kiss1r<tm1.1Lex> PMID:22067321
- Kit (Kit proto-oncogene receptor tyrosine kinase): Kit<W>/Kit<W-v> PMID:22101159
- Mcpt8 (mast cell protease 8): Mcpt8<tm1.1(HBEGF)Hkar>/Mcpt8<tm1.1(HBEGF)Hkar> PMID:20664169
- Pard3 (par-3 family cell polarity regulator): Pard3<tm1b(KOMP)Wtsi>/Pard3<+>
- Pcdhb13 (protocadherin beta 13): Pcdhb13<em1(IMPC)Tcp>/Pcdhb13<em1(IMPC)Tcp>
- Pycr2 (pyrroline-5-carboxylate reductase family, member 2): Pycr2<m1J>/Pycr2<m1J> PMID:33734376
- Tbk1 (TANK-binding kinase 1): Tbk1<tm1.1Lex>/Tbk1<+> PMID:20651301
- Ube2b (ubiquitin-conjugating enzyme E2B): Ube2b<tm1b(EUCOMM)Wtsi>/Ube2b<+>

Phenotype: decreased basophil cell number
lower than average number of basophils as measured by the percent of the total number of leukocytes
Identifier: MP:0002607
Synonyms: decreased basophil count; decreased basophil number; low basophil count; reduced basophil cell number
Parent terms: is a decreased granulocyte number; is a abnormal basophil cell number
